microRNA set: COPS7B
Species: Homo sapiens
Database: miEAA, miRTarBase mature

microRNAs (47):
- hsa-miR-6763-3p
- hsa-miR-6758-5p
- hsa-miR-5688
- hsa-miR-6825-5p
- hsa-miR-1205
- hsa-miR-6851-3p
- hsa-miR-657
- hsa-miR-6865-3p
- hsa-miR-4462
- hsa-miR-3927-3p
- hsa-miR-6773-5p
- hsa-miR-8485
- hsa-miR-4796-5p
- hsa-miR-766-5p
- hsa-miR-4668-3p
- hsa-miR-7-1-3p
- hsa-miR-329-3p
- hsa-miR-6890-3p
- hsa-miR-6831-5p
- hsa-miR-495-3p
- hsa-miR-4474-5p
- hsa-miR-4433b-5p
- hsa-miR-425-5p
- hsa-miR-8053
- hsa-miR-30b-5p
- hsa-miR-4707-5p
- hsa-miR-509-3-5p
- hsa-miR-6856-5p
- hsa-miR-6832-5p
- hsa-miR-16-5p
- hsa-miR-362-3p
- hsa-miR-605-5p
- hsa-miR-7-2-3p
- hsa-miR-514b-3p
- hsa-miR-3665
- hsa-miR-1283
- hsa-miR-6724-5p
- hsa-miR-30a-5p
- hsa-miR-125a-3p
- hsa-miR-548c-3p
- hsa-miR-509-5p
- hsa-miR-4451
- hsa-miR-296-5p
- hsa-miR-7106-5p
- hsa-miR-5587-3p
- hsa-miR-514a-3p
- hsa-miR-4418
